Organism: Homo sapiens
Source: Human Reference Atlas ASCT+B tables
Organ: lung

Gene markers (9):
- ALDH1A3 (aldehyde dehydrogenase 1 family member A3)
- BPIFA1 (BPI fold containing family A member 1)
- CDH1 (cadherin 1)
- ELF3 (E74 like ETS transcription factor 3)
- EPCAM (epithelial cell adhesion molecule)
- FXYD3 (FXYD domain containing ion transport regulator 3)
- MIA (MIA SH3 domain containing)
- RARRES1 (retinoic acid receptor responder 1)
- TSPAN1 (tetraspanin 1)

Protein markers (1):
- BPIFA1 (BPI fold containing family A member 1)

Cell type: airway submucosal gland collecting duct epithelial cell, lung
Located in: submucosal gland collecting duct
